PMC9437810-mmc6.xlsx-Sheet1-Table S8 Significant Isoform Switches Unique To BE LGD TP53 WT Vs BE HGD TP53 MUT TP53
Homo sapiens, Enrichr library Rummagene transcription factors

Study: PMC9437810
Set type: gene sets mined from supplementary tables of open-access papers
Resource: https://rummagene.com/

Genes (60):
- MACIR (macrophage immunometabolism regulator)
- SYT15 (synaptotagmin 15)
- TRIM40 (tripartite motif containing 40)
- TMED1 (transmembrane p24 trafficking protein 1)
- EVI2B (ecotropic viral integration site 2B)
- ATP6V1C2 (ATPase H+ transporting V1 subunit C2)
- BCL7A (BAF chromatin remodeling complex subunit BCL7A)
- MPZ (myelin protein zero)
- B3GALT4 (beta-1,3-galactosyltransferase 4)
- TLCD1 (TLC domain containing 1)
- ALDH1A2 (aldehyde dehydrogenase 1 family member A2)
- TLDC2 (TBC/LysM-associated domain containing 2)
- GAS2 (growth arrest specific 2)
- TNNI1 (troponin I1, slow skeletal type)
- EFHC2 (EF-hand domain containing 2)
- PLEKHB1 (pleckstrin homology domain containing B1)
- NUP188 (nucleoporin 188)
- ATP9B (ATPase phospholipid transporting 9B)
- DCDC2 (doublecortin domain containing 2)
- TMEM107 (transmembrane protein 107)
- ZNF324 (zinc finger protein 324)
- RAB26 (RAB26, member RAS oncogene family)
- ONECUT1 (one cut homeobox 1)
- SULT1A2 (sulfotransferase family 1A member 2)
- ANKRD54 (ankyrin repeat domain 54)
- SPATA17 (spermatogenesis associated 17)
- ZP3 (zona pellucida glycoprotein 3)
- RDH5 (retinol dehydrogenase 5)
- CCDC170 (coiled-coil domain containing 170)
- CCDC190 (coiled-coil domain containing 190)
- GAREM2 (GRB2 associated regulator of MAPK1 subtype 2)
- NEURL2 (neuralized E3 ubiquitin protein ligase 2)
- PLA2G15 (phospholipase A2 group XV)
- HKDC1 (hexokinase domain containing 1)
- S100A5 (S100 calcium binding protein A5)
- CRYBA2 (crystallin beta A2)
- SULT1A4 (sulfotransferase family 1A member 4)
- TMEM231 (transmembrane protein 231)
- PDE9A (phosphodiesterase 9A)
- ZNF324B (zinc finger protein 324B)
- SULT1A3 (sulfotransferase family 1A member 3)
- PTRH1 (peptidyl-tRNA hydrolase 1 homolog)
- CPS1 (carbamoyl-phosphate synthase 1)
- CNTNAP2 (contactin associated protein 2)
- MINDY1 (MINDY lysine 48 deubiquitinase 1)
- SFTA2 (surfactant associated 2)
- PLCXD1 (phosphatidylinositol specific phospholipase C X domain containing 1)
- LTB4R2 (leukotriene B4 receptor 2)
- SLC6A12 (solute carrier family 6 member 12)
- TSPAN6 (tetraspanin 6)
- PLAC8 (placenta associated 8)
- SULT1A1 (sulfotransferase family 1A member 1)
- TRIM29 (tripartite motif containing 29)
- SYT15B (synaptotagmin 15B)
- INSC (INSC spindle orientation adaptor protein)
- SOCS4 (suppressor of cytokine signaling 4)
- SESN1 (sestrin 1)
- CARNS1 (carnosine synthase 1)
- SLC35D4 (solute carrier family 35 member D4)
- ZBTB18 (zinc finger and BTB domain containing 18)
